Organism: Mus musculus
Source: TFLink, small- and large-scale evidence (part 1 of 4)

Targets (11445):
1110004F10Rik, 1600014C23Rik, 1700001O22Rik, 1700010I14Rik, 1700020L13Rik, 1700056E22Rik, 1700069L16Rik, 1810010H24Rik, 1810024B03Rik, 1810049J17Rik, 1810062G17Rik, 2010109A12Rik, 2010315B03Rik, 2200002D01Rik, 2200002J24Rik, 2210016L21Rik, 2210418O10Rik, 2310022A10Rik, 2310033P09Rik, 2310057M21Rik, 2310061I04Rik, 2410002F23Rik, 2510039O18Rik, 2610021A01Rik, 2610318N02Rik,
2700049A03Rik, 2810021J22Rik, 2810408A11Rik, 3110001I22Rik, 3110070M22Rik, 3300002I08Rik, 4833439L19Rik, 4921504E06Rik, 4930404H24Rik, 4930447C04Rik, 4930503L19Rik, 4930507D05Rik, 4930519G04Rik, 4930519P11Rik, 4930522L14Rik, 4930523C07Rik, 4930524J08Rik, 4930535I16Rik, 4930550C14Rik, 4930553M12Rik, 4930558K02Rik, 4931422A03Rik, 4933406P04Rik, 4933408J17Rik, 4933424G06Rik,
4933427D14Rik, 4933430I17Rik, 5730522E02Rik, 6430548M08Rik, 6430550D23Rik, 9030612E09Rik, 9130008F23Rik, 9130213A22Rik, 9430015G10Rik, 9530068E07Rik, A130051J06Rik, A130057D12Rik, A2m, A330017A19Rik, A430033K04Rik, A4galt, A630001G21Rik, A630095N17Rik, A730061H03Rik, A730071L15Rik, A830005F24Rik, A930002H24Rik, A930003A15Rik, A930004D18Rik, A930009A15Rik,
A930033H14Rik, AA474408, Aaas, Aacs, Aadat, Aagab, Aak1, Aamdc, Aamp, Aanat, Aar2, Aars1, Aars2, Aarsd1, Aasdh, Aasdhppt, Aatf, Aatk, AB124611, Abat, Abca1, Abca14, Abca2, Abca3, Abca5,
Abca7, Abca8b, Abcb4, Abcb6, Abcb9, Abcc1, Abcc10, Abcc4, Abcc5, Abcc6, Abcd1, Abcd3, Abcd4, Abce1, Abcf1, Abcf2, Abcf3, Abcg1, Abcg2, Abcg4, Abcg8, Abhd10, Abhd11, Abhd12, Abhd13,
Abhd14a, Abhd14b, Abhd15, Abhd16a, Abhd17a, Abhd17b, Abhd17c, Abhd18, Abhd2, Abhd3, Abhd4, Abhd5, Abhd6, Abhd8, Abi1, Abitram, Abl1, Abl2, Ablim1, Ablim2, Ablim3, Abr, Abracl, Abraxas1, Abraxas2,
Abt1, Abtb1, Acaa1a, Acaa2, Acaca, Acacb, Acad10, Acad11, Acad12, Acad8, Acad9, Acadl, Acadm, Acads, Acadsb, Acadvl, Acap2, Acap3, Acat1, Acat2, Acbd3, Acbd4, Acbd5, Acbd6, Acbd7,
Accs, Acd, Ace, Acer2, Acer3, Ache, Acin1, Ackr3, Ackr4, Acly, Acmsd, Aco2, Acot1, Acot13, Acot6, Acot7, Acot8, Acot9, Acox1, Acox3, Acp1, Acp2, Acp3, Acp5, Acp6,
Acp7, Acrbp, Acsbg1, Acsf2, Acsf3, Acsl1, Acsl3, Acsl4, Acsl5, Acsl6, Acss1, Acss2, Actb, Actg1, Actl6a, Actl6b, Actn1, Actn2, Actn3, Actn4, Actr10, Actr1a, Actr1b, Actr2, Actr3,
Actr3b, Actr5, Actr6, Actr8, Actrt3, Acvr1, Acvr1b, Acvr1c, Acvr2a, Acvr2b, Acy1, Acy3, Acyp1, Ada, Adam10, Adam11, Adam15, Adam17, Adam19, Adam22, Adam23, Adam32, Adam9, Adamts1, Adamts10,
Adamts13, Adamts14, Adamts15, Adamts17, Adamts18, Adamts3, Adamts6, Adamts7, Adamts8, Adamts9, Adamtsl4, Adamtsl5, Adap1, Adap2, Adar, Adat1, Adat2, Adat3, Adck1, Adck2, Adck5, Adcy1, Adcy3, Adcy6, Adcy7,
Adcy8, Adcy9, Adcyap1, Adcyap1r1, Add1, Add2, Add3, Adgb, Adgra1, Adgra2, Adgra3, Adgrb1, Adgrb2, Adgrb3, Adgre5, Adgrg1, Adgrg5, Adgrg6, Adgrl1, Adgrl2, Adgrl3, Adgrv1, Adh5, Adhfe1, Adi1,
Adipor1, Adipor2, Adk, Adm2, Adnp, Adnp2, Ado, Adora2b, Adora3, Adpgk, Adprh, Adprhl1, Adprm, Adprs, Adra1a, Adra1b, Adra1d, Adrb2, Adrm1, Adsl, Adss1, Adss2, Aebp2, Aen, Afap1,
Afap1l1, Afdn, Aff1, Aff4, Afg1l, Afg2a, Afg3l2, Afmid, Aftph, Agap1, Agap2, Agap3, Agbl3, Agbl4, Agbl5, Agfg1, Agfg2, Aggf1, Agk, Agl, Ago1, Ago2, Ago3, Ago4, Agpat1,
Agpat2, Agpat3, Agpat4, Agpat5, Agps, Agrn, Agrp, Agtpbp1, Agtrap, Ahctf1, Ahcyl1, Ahcyl2, Ahdc1, Ahi1, Ahnak, Ahnak2, Ahrr, Ahsa1, Ahsa2, AI854703, AI987944, Aida, Aif1l, Aifm1, Aifm2,
Aifm3, Aig1, Aim2, Aimp1, Aimp2, Aip, Aire, Airim, Ajm1, Ajuba, Ak1, Ak2, Ak3, Ak4, Ak5, Ak6, Ak7, Ak8, Ak9, Akain1, Akap1, Akap10, Akap11, Akap12, Akap13,
Akap17b, Akap5, Akap7, Akap8, Akap8l, Akap9, Akip1, Akirin1, Akirin2, Akna, Akr1a1, Akr1b1, Akr1c19, Akr7a5, Akt1, Akt1s1, Akt2, Akt3, Aktip, Alad, Alas1, Alcam, Aldh16a1, Aldh18a1, Aldh1a2,
Aldh1l1, Aldh1l2, Aldh2, Aldh3a2, Aldh4a1, Aldh6a1, Aldh7a1, Aldh9a1, Aldoa, Aldoc, Alg1, Alg10, Alg11, Alg12, Alg13, Alg2, Alg3, Alg5, Alg8, Alg9, Alkbh1, Alkbh2, Alkbh3, Alkbh4, Alkbh5,
Alkbh6, Alkbh7, Alkbh8, Alms1, Alox12, Alox5ap, Aloxe3, Alpk3, Alpl, Als2, Als2cl, Alyref, Alyref2, Alyreffm1, Amacr, Ambra1, Amd1, Amdhd1, Amdhd2, Amer1, Amer3, Amfr, Amhr2, Amigo1, Amigo3,
Ammecr1l, Amn1, Amotl1, Amotl2, Ampd2, Ampd3, Amt, Amz1, Amz2, Anapc1, Anapc10, Anapc11, Anapc13, Anapc15, Anapc16, Anapc2, Anapc4, Anapc5, Anapc7, Ang, Angel1, Angel2, Angptl2, Ank, Ank1,
Ank2, Ank3, Ankef1, Ankfy1, Ankhd1, Ankib1, Ankle1, Ankle2, Ankmy2, Ankra2, Ankrd10, Ankrd12, Ankrd13a, Ankrd13b, Ankrd13c, Ankrd13d, Ankrd16, Ankrd17, Ankrd2, Ankrd24, Ankrd26, Ankrd27, Ankrd28, Ankrd29, Ankrd33b,
Ankrd34a, Ankrd34b, Ankrd35, Ankrd37, Ankrd39, Ankrd40, Ankrd42, Ankrd44, Ankrd45, Ankrd46, Ankrd48, Ankrd52, Ankrd54, Ankrd6, Ankrd9, Anks1, Anks1b, Anks3, Ankzf1, Anln, Ano1, Ano10, Ano5, Ano6, Ano7,
Ano8, Ano9, Anp32a, Anp32b, Anp32e, Anpep, Antkmt, Antxr2, Anxa11, Anxa2, Anxa2r2, Anxa3, Anxa4, Anxa5, Anxa6, Anxa7, Aox1, Ap1ar, Ap1b1, Ap1g1, Ap1g2, Ap1m1, Ap1s1, Ap1s2, Ap2a1,
Ap2a2, Ap2b1, Ap2m1, Ap2s1, Ap3b1, Ap3b2, Ap3d1, Ap3m1, Ap3m2, Ap3s1, Ap3s2, Ap4b1, Ap4e1, Ap4m1, Ap4s1, Ap5b1, Ap5m1, Ap5s1, Ap5z1, Apaf1, Apba1, Apba3, Apbb1, Apbb2, Apbb3,
Apc, Apc2, Apcdd1, Apeh, Apela, Apex1, Apex2, Aph1a, Aph1b, Api5, Apip, Aplf, Aplp1, Aplp2, Apmap, Apobec1, Apobec3, Apoe, Apold1, Apoo, Apool, App, Appl1, Appl2, Aprt,
Aptx, Aqp3, Aqp8, Aqp9, Aqr, Araf, Arap1, Arap2, Arb2a, Arc, Arcn1, Arel1, Arf1, Arf2, Arf3, Arf4, Arf5, Arf6, Arfgap1, Arfgap2, Arfgap3, Arfgef1, Arfgef2, Arfip1, Arfip2,
Arfrp1, Arglu1, Arhgap1, Arhgap10, Arhgap11a, Arhgap12, Arhgap17, Arhgap19, Arhgap21, Arhgap22, Arhgap23, Arhgap26, Arhgap27, Arhgap28, Arhgap29, Arhgap30, Arhgap31, Arhgap33, Arhgap35, Arhgap39, Arhgap4, Arhgap42, Arhgap44, Arhgap45, Arhgap9,
Arhgdia, Arhgdib, Arhgdig, Arhgef1, Arhgef10l, Arhgef11, Arhgef12, Arhgef17, Arhgef18, Arhgef19, Arhgef2, Arhgef26, Arhgef39, Arhgef40, Arhgef5, Arhgef7, Arid1a, Arid1b, Arid2, Arid3a, Arid3b, Arid3c, Arid4a, Arid4b, Arid5a,
Arih1, Arih2, Ark2c, Ark2n, Arl1, Arl10, Arl13b, Arl14ep, Arl15, Arl16, Arl2, Arl2bp, Arl3, Arl4a, Arl4d, Arl5b, Arl5c, Arl6, Arl6ip1, Arl6ip4, Arl6ip5, Arl6ip6, Arl8a, Arl8b, Armc1,
Armc10, Armc2, Armc3, Armc5, Armc6, Armc7, Armc8, Armc9, Armcx1, Armcx5, Armh1, Armh3, Arnt, Arpc1a, Arpc1b, Arpc2, Arpc3, Arpc4, Arpc5, Arpc5l, Arpin, Arpp19, Arrb1, Arrb2, Arrdc1,
Arrdc2, Arrdc3, Arrdc4, Arsa, Arsg, Arsk, Art5, Arv1, Arvcf, Arx, As3mt, Asah1, Asap1, Asap2, Asb1, Asb13, Asb15, Asb16, Asb3, Asb6, Asb7, Asb8, Ascc1, Ascc2, Ascc3,
Ascl4, Asf1a, Asf1b, Asgr1, Ash1l, Ash2l, Asic1, Asic3, Asic4, Asl, Asns, Asnsd1, Aspa, Asph, Asphd1, Asphd2, Aspm, Aspscr1, Asrgl1, Ass1, Aste1, Astl, Asxl1, Asxl2, Asxl3,
Atad1, Atad2, Atad2b, Atad3a, Atad5, Atat1, Ate1, Atf1, Atf2, Atf3, Atf4, Atf5, Atf6, Atf6b, Atf7, Atf7ip, Atf7ip2, Atg10, Atg101, Atg12, Atg13, Atg14, Atg16l1, Atg16l2, Atg2a,
Atg2b, Atg3, Atg4a, Atg4b, Atg4c, Atg5, Atg7, Atg9a, Atic, Atl1, Atl2, Atl3, Atm, Atmin, Atn1, Atosa, Atosb, Atox1, Atp10d, Atp11a, Atp11b, Atp11c, Atp13a1, Atp13a2, Atp13a3,
Atp1a1, Atp1b1, Atp1b2, Atp23, Atp2a2, Atp2a3, Atp2b1, Atp2b2, Atp2b4, Atp2c1, Atp4a, Atp5f1a, Atp5f1b, Atp5f1c, Atp5f1d, Atp5f1e, Atp5if1, Atp5mc1, Atp5mc2, Atp5mc3, Atp5me, Atp5mf, Atp5mg, Atp5mj, Atp5mk,
Atp5pb, Atp5pd, Atp5pf, Atp5po, Atp6ap1, Atp6ap2, Atp6v0a1, Atp6v0a2, Atp6v0b, Atp6v0c, Atp6v0d1, Atp6v0e, Atp6v1a, Atp6v1b2, Atp6v1c1, Atp6v1c2, Atp6v1d, Atp6v1e1, Atp6v1f, Atp6v1g2, Atp6v1h, Atp7a, Atp7b, Atp8a1, Atp8a2,
Atp8b2, Atp8b5, Atp9b, Atpaf1, Atpaf2, Atpsckmt, Atraid, Atrip, Atrn, Atrnl1, Atrx, Atxn1, Atxn10, Atxn1l, Atxn2, Atxn2l, Atxn3, Atxn7, Atxn7l1, Atxn7l2, Atxn7l3, Atxn7l3b, AU018091, AU040320, AU041133,
Auh, Aunip, Aup1, Aurka, Aurkaip1, Aurkb, Auts2, Aven, Avil, Avl9, Avpi1, AW146154, AW554918, Axdnd1, Axin1, Axin2, AY074887, Azi2, Azin1, Azin2, B230307C23Rik, B3galnt1, B3galnt2, B3galt4, B3galt6,
B3gat3, B3glct, B3gnt2, B3gnt5, B3gnt7, B3gnt8, B3gnt9, B430305J03Rik, B4galnt1, B4galnt3, B4galnt4, B4galt1, B4galt2, B4galt3, B4galt4, B4galt5, B4galt6, B4galt7, B4gat1, B930094E09Rik, B9d1, B9d2, Babam1, Babam2, Bacc1,
Bace1, Bach1, Bach2, Bad, Bag1, Bag2, Bag3, Bag4, Bag5, Bag6, Bahd1, Baiap2, Baiap2l1, Baiap2l2, Bak1, Bambi, Banf1, Bank1, Banp, Bap1, Barhl1, Barx2, Basp1, Batf, Batf3,
Bax, Baz1a, Baz1b, Baz2a, Baz2b, BB014433, Bbc3, Bbip1, Bbof1, Bbs1, Bbs10, Bbs12, Bbs4, Bbs5, Bbs7, Bbs9, Bbx, BC024978, BC025920, BC035044, BC049762, BC051142, BC106179, Bcam, Bcan,
Bcap29, Bcap31, Bcar1, Bcar3, Bcas2, Bcas3, Bcat1, Bcat2, Bccip, Bcdin3d, Bckdha, Bckdhb, Bckdk, Bcl10, Bcl11a, Bcl2, Bcl2l1, Bcl2l11, Bcl2l12, Bcl2l13, Bcl2l2, Bcl3, Bcl6, Bcl6b, Bcl7a,
Bcl7c, Bcl9, Bcl9l, Bclaf1, Bclaf3, Bcorl1, Bcr, Bcs1l, Bdh1, Bdh2, Bdkrb2, Bdnf, Bdp1, Becn1, Bend3, Bend4, Bend5, Bend6, Bet1, Bet1l, Bfar, Bglap3, Bhlhb9, Bhlhe40, Bhlhe41,
Bicd1, Bicd2, Bicdl1, Bicdl2, Bid, Bin1, Bin2, Bin3, Birc2, Birc3, Birc5, Birc6, Bivm, Blcap, Blm, Blmh, Blnk, Bloc1s1, Bloc1s3, Bloc1s4, Bloc1s5, Bloc1s6, Bltp1, Bltp3a, Blvra,
Blvrb, Blzf1, Bmal1, Bmal2, Bmf, Bmi1, Bmp1, Bmp2k, Bmp7, Bmpr1a, Bmpr1b, Bmpr2, Bms1, Bmyc, Bnc2, Bnip1, Bnip2, Bnip3, Bnip3l, Bod1, Bod1l, Bok, Bola1, Bola2, Bola3,
Boll, Bop1, Bora, Borcs5, Borcs6, Borcs8, Bpgm, Bphl, Bpnt1, Bpnt2, Bptf, Braf, Brap, Brat1, Brca1, Brca2, Brd1, Brd10, Brd2, Brd3, Brd4, Brd7, Brd8, Brd9, Brdt,
Brf1, Brf2, Bri3, Bri3bp, Brip1, Brix1, Brk1, Brme1, Brms1, Brms1l, Brox, Brpf1, Brpf3, Brsk2, Brwd1, Brwd3, Bscl2, Bsdc1, Bsg, Bst2, Bsx, Btaf1, Btbd1, Btbd10, Btbd16,
Btbd18, Btbd19, Btbd2, Btbd6, Btbd7, Btbd8, Btbd9, Btd, Btf3, Btf3l4, Btg1, Btg2, Btg3, Btk, Btn1a1, Btnl10, Btrc, Bub1, Bub1b, Bub3, Bud13, Bud23, Bud31, Bysl, Bzw1,
Bzw2, C1d, C1galt1, C1galt1c1, C1qbp, C1ql1, C1ql4, C1qtnf1, C1ra, C1rb, C2, C2cd2, C2cd2l, C2cd3, C2cd4a, C2cd4c, C2cd5, C3, C3ar1, C8g, Ca1, Ca14, Ca2, Ca3, Ca7,
Ca9, Caap1, Cab39, Cab39l, Cabin1, Cables2, Cabp7, Cabyr, Cacfd1, Cachd1, Cacna1a, Cacna1c, Cacna1g, Cacna1h, Cacna1s, Cacna2d2, Cacnb1, Cacnb3, Cacng2, Cacng3, Cacng5, Cacng7, Cactin, Cacul1, Cacybp,
Cad, Cadm1, Cadm3, Cadm4, Cage1, Calb1, Calb2, Calcoco1, Cald1, Calhm5, Calm1, Calm2, Calm3, Calr, Calr3, Calu, Camk1, Camk1d, Camk2d, Camk2g, Camk2n1, Camk2n2, Camkk2, Camkmt, Camkv,
Caml, Camsap1, Camsap2, Camta1, Camta2, Cand1, Cand2, Cant1, Canx, Cap1, Cap2, Capn1, Capn10, Capn12, Capn15, Capn2, Capn7, Capns1, Caprin1, Caprin2, Caps2, Capza1, Capzb, Card19, Carf,
Carm1, Carmil1, Carmil3, Carnmt1, Cars1, Cars2, Cartpt, Casc3, Casd1, Caskin2, Casp2, Casp3, Casp4, Casp6, Casp7, Casp8, Casp8ap2, Casp9, Cast, Castor1, Castor2, Casz1, Cat, Catip, Catsper2,
Catsperd, Catspere2, Catsperg1, Cav2, Cavin1, Cbarp, Cbfa2t2, Cbfa2t3, Cbfb, Cbl, Cblb, Cbll1, Cbln1, Cbln3, Cbr1, Cbr4, Cbs, Cbx1, Cbx2, Cbx5, Cbx6, Cbx7, Cbx8, Cby1, Cc2d1a,
Cc2d1b, Ccar2, Ccdc102a, Ccdc107, Ccdc112, Ccdc116, Ccdc117, Ccdc12, Ccdc120, Ccdc122, Ccdc124, Ccdc125, Ccdc126, Ccdc127, Ccdc13, Ccdc134, Ccdc136, Ccdc137, Ccdc138, Ccdc146, Ccdc148, Ccdc15, Ccdc157, Ccdc159, Ccdc160,
Ccdc163, Ccdc167, Ccdc17, Ccdc171, Ccdc174, Ccdc18, Ccdc180, Ccdc181, Ccdc184, Ccdc186, Ccdc191, Ccdc192, Ccdc25, Ccdc28a, Ccdc28b, Ccdc3, Ccdc30, Ccdc32, Ccdc34, Ccdc38, Ccdc39, Ccdc40, Ccdc43, Ccdc47, Ccdc50,
Ccdc51, Ccdc57, Ccdc59, Ccdc6, Ccdc60, Ccdc61, Ccdc62, Ccdc63, Ccdc66, Ccdc68, Ccdc71, Ccdc73, Ccdc74a, Ccdc77, Ccdc80, Ccdc81, Ccdc83, Ccdc85a, Ccdc85b, Ccdc85c, Ccdc86, Ccdc87, Ccdc88a, Ccdc88b, Ccdc88c,
Ccdc89, Ccdc9, Ccdc92, Ccdc92b, Ccdc93, Ccdc97, Ccdc9b, Cchcr1, Ccin, Ccl22, Ccl25, Ccm2, Ccn1, Ccn2, Ccn3, Ccn4, Ccna1, Ccna2, Ccnb1, Ccnb2, Ccnc, Ccnd1, Ccnd3, Ccndbp1, Ccne1,
Ccne2, Ccng1, Ccng2, Ccnh, Ccni, Ccnj, Ccnjl, Ccnk, Ccnl1, Ccnl2, Ccno, Ccnq, Ccnt1, Ccnt2, Ccny, Ccnyl1, Ccp110, Ccpg1, Ccrl2, Ccs, Ccsap, Ccser1, Cct3, Cct4, Cct5,
Cct6b, Cct7, Cct8, Ccz1, Cd109, Cd151, Cd164, Cd164l2, Cd180, Cd19, Cd248, Cd24a, Cd274, Cd276, Cd2ap, Cd2bp2, Cd300lf, Cd320, Cd37, Cd40, Cd44, Cd46, Cd48, Cd5, Cd52,
Cd53, Cd55, Cd59a, Cd63, Cd68, Cd69, Cd70, Cd79b, Cd80, Cd81, Cd82, Cd83, Cd99l2, Cdadc1, Cdan1, Cdc123, Cdc14a, Cdc14b, Cdc16, Cdc20, Cdc20b, Cdc23, Cdc25a, Cdc25b, Cdc25c,
Cdc26, Cdc27, Cdc34, Cdc37, Cdc37l1, Cdc40, Cdc42, Cdc42bpa, Cdc42bpb, Cdc42bpg, Cdc42ep1, Cdc42ep2, Cdc42ep3, Cdc42ep4, Cdc42ep5, Cdc42se1, Cdc42se2, Cdc45, Cdc50a, Cdc50b, Cdc5l, Cdc6, Cdc7, Cdc73, Cdca2,
Cdca3, Cdca4, Cdca5, Cdca7, Cdca7l, Cdca8, Cdcp2, Cdh1, Cdh10, Cdh15, Cdh24, Cdhr1, Cdin1, Cdip1, Cdipt, Cdiptos, Cdk1, Cdk10, Cdk11b, Cdk12, Cdk13, Cdk14, Cdk15, Cdk16, Cdk17,
Cdk18, Cdk19, Cdk2, Cdk20, Cdk2ap1, Cdk2ap2, Cdk4, Cdk5, Cdk5r1, Cdk5r2, Cdk5rap1, Cdk5rap2, Cdk5rap3, Cdk6, Cdk7, Cdk8, Cdk9, Cdkal1, Cdkl1, Cdkl2, Cdkl3, Cdkl4, Cdkl5, Cdkn1a, Cdkn1b,
Cdkn2a, Cdkn2aip, Cdkn2b, Cdkn2c, Cdkn2d, Cdnf, Cdon, Cdpf1, Cdr2, Cdr2l, Cds1, Cds2, Cdt1, Cdv3, Cdx1, Cdyl, Cdyl2, Ceacam1, Ceacam10, Cebpa, Cebpb, Cebpd, Cebpg, Cebpz, Cebpzos,
Cecr2, Celf1, Celf2, Celf3, Celf5, Celf6, Celsr1, Celsr2, Celsr3, Cemip, Cemip2, Cenatac, Cenpa, Cenpb, Cenpc1, Cenpe, Cenpf, Cenph, Cenpi, Cenpk, Cenpl, Cenpm, Cenpn, Cenpo, Cenpp,
Cenpq, Cenps, Cenpt, Cenpu, Cenpv, Cenpw, Cenpx, Cep104, Cep112, Cep120, Cep126, Cep128, Cep131, Cep135, Cep152, Cep162, Cep164, Cep170, Cep170b, Cep19, Cep192, Cep250, Cep290, Cep295, Cep350,
Cep41, Cep44, Cep55, Cep57, Cep57l1, Cep63, Cep68, Cep70, Cep72, Cep76, Cep78, Cep83, Cep85, Cep89, Cep95, Cep97, Cept1, Cercam, Cerk, Cerkl, Cers1, Cers2, Cers4, Cers5, Cers6,
Cert1, Ces2g, Cetn2, Cetn4, Cfap119, Cfap126, Cfap144, Cfap157, Cfap161, Cfap184, Cfap20, Cfap206, Cfap20dc, Cfap210, Cfap221, Cfap251, Cfap263, Cfap298, Cfap299, Cfap36, Cfap410, Cfap44, Cfap45, Cfap46, Cfap52,
Cfap53, Cfap54, Cfap57, Cfap58, Cfap61, Cfap65, Cfap69, Cfap70, Cfap74, Cfap77, Cfap91, Cfap97, Cfap97d1, Cfdp1, Cfl1, Cfl2, Cflar, Cggbp1, Cgn, Cgref1, Cgrrf1, Chac1, Chac2, Chad, Chadl,
Chaf1a, Chaf1b, Champ1, Chchd1, Chchd2, Chchd2l2, Chchd3, Chchd4, Chchd5, Chchd6, Chchd7, Chd1, Chd1l, Chd2, Chd4, Chd6, Chd7, Chd8, Chd9, Chdh, Chek1, Chek2, Cherp, Chfr, Chi3l1,
Chic2, Chid1, Chka, Chkb, Chm, Chmp1a, Chmp2a, Chmp2b, Chmp3, Chmp4b, Chmp4c, Chmp5, Chmp6, Chmp7, Chn1, Chn2, Chordc1, Chp1, Chpf, Chpf2, Chpt1, Chrac1, Chrd, Chrna4, Chrna9,
Chrnb4, Chst10, Chst12, Chst13, Chst15, Chst2, Chst3, Chst5, Chst8, Chsy1, Chsy3, Chtf18, Chtf8, Chtop, Chuk, Churc1, Ciao1, Ciao2a, Ciao2b, Ciao3, Ciapin1, Ciart, Cib1, Cibar1, Cibar2,
Cic, Cidea, Cideb, Ciita, Cilk1, Cimap2, Cimap3, Cimip5, Cinp, Cip2a, Cipc, Cirbp, Cirsr, Cisd1, Cisd2, Cisd3, Cish, Cit, Cited1, Cited2, Ciz1, Ckap2, Ckap2l, Ckap5, Ckb,
Cklf, Ckmt1, Cks1b, Cks2, Clasp1, Clasrp, Clba1, Clca3a1, Clcc1, Clcf1, Clcn2, Clcn3, Clcn4, Clcn5, Clcn6, Clcn7, Cldn1, Cldn12, Cldn13, Cldn3, Clec10a, Clec12a, Clec16a, Clec2d, Clec4g,
Clhc1, Clic1, Clic4, Clic5, Clint1, Clip1, Clip2, Clk1, Clk2, Clk3, Cln3, Cln5, Cln6, Cln8, Clns1a, Clock, Clp1, Clpb, Clpp, Clps, Clptm1, Clptm1l, Clpx, Clspn, Clstn1,
Clstn2, Clta, Cltb, Cltc, Cluh, Clybl, Cmah, Cmas, Cmc2, Cmip, Cmklr2, Cmpk1, Cmss1, Cmtm4, Cmtm6, Cmtm7, Cmtm8, Cmtr1, Cmtr2, Cnbd2, Cnbp, Cndp2, Cnep1r1, Cnga3, Cnih2,
Cnih3, Cnih4, Cnn3, Cnnm1, Cnnm2, Cnnm3, Cnnm4, Cnot1, Cnot10, Cnot11, Cnot12, Cnot2, Cnot3, Cnot4, Cnot6, Cnot6l, Cnot7, Cnot8, Cnot9, Cnp, Cnppd1, Cnpy1, Cnpy2, Cnpy3, Cnpy4,
Cnr2, Cnst, Cntd1, Cntn2, Cntnap1, Cntnap2, Cntnap3, Cntnap5a, Cntnap5b, Cntnap5c, Cntrl, Cntrob, Coa3, Coa4, Coa5, Coa6, Coa7, Coa8, Coasy, Cobl, Cog1, Cog2, Cog3, Cog4, Cog5,
Cog6, Cog7, Cog8, Coil, Col14a1, Col15a1, Col18a1, Col23a1, Col2a1, Col4a1, Col4a2, Col5a1, Col5a3, Col9a2, Col9a3, Colec11, Colec12, Colgalt1, Commd1, Commd10, Commd1b, Commd2, Commd3, Commd4, Commd5,
Commd6, Commd7, Commd8, Commd9, Comt, Comtd1, Cop1, Copa, Copb1, Copb2, Cope, Copg1, Copg2, Coprs, Cops2, Cops3, Cops4, Cops5, Cops6, Cops7a, Cops7b, Cops8, Cops9, Copz1, Copz2,
Coq10b, Coq2, Coq3, Coq4, Coq5, Coq6, Coq8a, Coq8b, Coq9, Coro1a, Coro1b, Coro1c, Coro2a, Coro6, Coro7, Cotl1, Cox10, Cox11, Cox14, Cox15, Cox16, Cox17, Cox18, Cox19, Cox20,
Cox4i1, Cox5a, Cox5b, Cox5b-ps, Cox6a1, Cox6b1, Cox6b2, Cox6c, Cox7a1, Cox7a2, Cox7a2l, Cox7c, Cox8a, Coxfa4, Coxfa4l3, Cpa3, Cpap, Cpd, Cpeb2, Cpeb3, Cplane1, Cplane2, Cplx1, Cplx3, Cpm,
Cpne1, Cpne3, Cpne4, Cpne7, Cpne9, Cpox, Cpped1, Cpq, Cpsf1, Cpsf2, Cpsf3, Cpsf4, Cpsf4l, Cpsf6, Cpsf7, Cpt1a, Cpt1b, Cpt1c, Cpt2, Cptp, Cpxm1, Cpz, Cr2, Cracd, Cracdl,
Cracr2a, Cradd, Cramp1, Crat, Crb2, Crbn, Crcp, Creb1, Creb3, Creb3l1, Creb3l2, Crebl2, Crebrf, Crebzf, Creg1, Creld1, Creld2, Crem, Crhr2, Crim1, Crip1, Crip2, Cript, Cripto, Crisp2,
Crk, Crkl, Crlf2, Crlf3, Crls1, Crmp1, Crnkl1, Crocc, Crot, Crtac1, Crtap, Crtc1, Crtc2, Crtc3, Cry1, Cry2, Cryba4, Crybg1, Crybg2, Crygn, Cryl1, Cryz, Cryzl1, Cryzl2, Cs,
Csde1, Cse1l, Csf1, Csf2rb, Csgalnact2, Csk, Csnk1a1, Csnk1d, Csnk1e, Csnk1g1, Csnk1g2, Csnk1g3, Csnk2a1, Csnk2a2, Csnk2b, Cspg4, Cspg5, Cspp1, Csrnp2, Csrnp3, Csrp1, Cst7, Cstad, Cstb, Cstf1,
Cstf2t, Cstf3, Ctbp1, Ctbp2, Ctbs, Ctc1, Ctcf, Ctdnep1, Ctdp1, Ctdsp1, Ctdsp2, Ctdspl, Ctdspl2, Cth, Ctif, Ctnna1, Ctnna3, Ctnnb1, Ctnnbip1, Ctnnbl1, Ctnnd1, Ctns, Ctps1, Ctr9, Ctsa,
Ctsc, Ctsd, Ctse, Ctsf, Ctsl, Ctss, Cttn, Cttnbp2, Cttnbp2nl, Ctu1, Ctu2, Ctxn1, Ctxn2, Cuedc1, Cuedc2, Cul1, Cul2, Cul3, Cul4a, Cul4b, Cul5, Cul7, Cul9, Cuta, Cutc,
Cux1, Cux2, Cwc15, Cwc22, Cwc25, Cwc27, Cwf19l1, Cwf19l2, Cx3cl1, Cxadr, Cxcr4, Cxcr5, Cxxc1, Cxxc4, Cyb561, Cyb561a3, Cyb561d1, Cyb561d2, Cyb5a, Cyb5b, Cyb5d1, Cyb5d2, Cyb5r1, Cyb5r4, Cyb5rl,
Cybc1, Cyc1, Cycs, Cyfip1, Cyhr1, Cyld, Cyp17a1, Cyp1a1, Cyp1b1, Cyp20a1, Cyp2s1, Cyp2u1, Cyp2w1, Cyp39a1, Cyp4f16, Cyp4v3, Cyp51, Cyren, Cyrib, Cysltr1, Cysrt1, Cyth1, Cyth2, Cyth3, Cyth4,
Cytip, Czib, D130043K22Rik, D16Ertd472e, D17H6S53E, D2hgdh, D330020A13Rik, D3Ertd751e, D5Ertd579e, D630045J12Rik, D8Ertd738e, D930020B18Rik, D930048N14Rik, Daam1, Dab1, Dab2, Dab2ip, Dact1, Dact3, Dad1, Dag1, Daglb, Dalrd3, Dap, Dap3,
Dapk1, Dapk2, Dapk3, Dapp1, Dars1, Dars2, Daxx, Dazap1, Dazap2, Dbf4, Dbi, Dbil5, Dbn1, Dbndd2, Dbnl, Dbp, Dbr1, Dbt, Dcaf1, Dcaf10, Dcaf11, Dcaf12, Dcaf13, Dcaf15, Dcaf17,
Dcaf5, Dcaf6, Dcaf7, Dcaf8, Dcakd, Dcbld1, Dcbld2, Dcdc2a, Dck, Dclk1, Dclk2, Dclk3, Dclre1a, Dclre1b, Dclre1c, Dcp1a, Dcp1b, Dcp2, Dcph1, Dcps, Dcst1, Dctd, Dctn1, Dctn2, Dctn3,
Dctn5, Dctn6, Dcun1d1, Dcun1d2, Dcun1d3, Dcun1d4, Dcun1d5, Dcxr, Dda1, Ddah2, Ddb1, Ddb2, Ddc, Ddhd1, Ddhd2, Ddi2, Ddias, Ddit3, Ddit4, Ddit4l, Ddost, Ddr1, Ddrgk1, Ddt, Ddx1,
Ddx10, Ddx18, Ddx19a, Ddx19b, Ddx20, Ddx21, Ddx23, Ddx24, Ddx25, Ddx27, Ddx28, Ddx31, Ddx39a, Ddx39b, Ddx3x, Ddx3y, Ddx41, Ddx42, Ddx46, Ddx47, Ddx49, Ddx50, Ddx51, Ddx52, Ddx54,
Ddx55, Ddx56, Ddx59, Deaf1, Decr1, Decr2, Dedd, Def6, Def8, Degs1, Degs2, Dek, Dele1, Dennd10, Dennd1a, Dennd1b, Dennd1c, Dennd2a, Dennd2b, Dennd2c, Dennd2d, Dennd3, Dennd4a, Dennd4b, Dennd4c,
Dennd5a, Dennd6a, Dennd6b, Denr, Depdc1a, Depdc1b, Depdc5, Depdc7, Deptor, Derl1, Derl2, Derl3, Derpc, Des, Desi1, Desi2, Det1, Dexi, Dffa, Dffb, Dgat1, Dgat2, Dgcr2, Dgcr6, Dgcr8,
Dgka, Dgkd, Dgke, Dgkg, Dgkh, Dgkq, Dgkz, Dguok, Dhcr24, Dhcr7, Dhdds, Dhdh, Dhfr, Dhodh, Dhps, Dhrs1, Dhrs11, Dhrs13, Dhrs3, Dhrs7, Dhrs7b, Dhtkd1, Dhx15, Dhx16, Dhx29,
Dhx30, Dhx32, Dhx33, Dhx34, Dhx35, Dhx36, Dhx38, Dhx40, Dhx57, Dhx58, Dhx8, Dhx9, Diablo, Diaph1, Diaph3, Dicer1, Dido1, Dimt1, Dio1, Dip2a, Dip2b, Dipk1a, Dipk2a, Diras2, Dis3,
Dis3l, Dis3l2, Disp1, Disp2, Dixdc1, Dkc1, Dkk1, Dkkl1, Dlat, Dlc1, Dld, Dlec1, Dlg1, Dlg3, Dlg4, Dlg5, Dlgap1, Dlgap3, Dlgap4, Dlgap5, Dll3, Dlst, Dlx1, Dlx2, Dmac1,
Dmac2, Dmac2l, Dmap1, Dmbx1, Dmpk, Dmrt1, Dmrt2, Dmrta2, Dmtf1, Dmtn, Dmwd, Dmxl1, Dmxl2, Dna2, Dnaaf1, Dnaaf10, Dnaaf11, Dnaaf19, Dnaaf2, Dnaaf4, Dnaaf5, Dnaaf6, Dnah1, Dnah10, Dnah17,
Dnah6, Dnah7a, Dnai1, Dnai2, Dnai3, Dnai4, Dnai7, Dnaja1, Dnaja2, Dnaja3, Dnaja4, Dnajb1, Dnajb11, Dnajb12, Dnajb14, Dnajb2, Dnajb4, Dnajb5, Dnajb6, Dnajb9, Dnajc1, Dnajc10, Dnajc11, Dnajc12, Dnajc13,
Dnajc14, Dnajc15, Dnajc16, Dnajc17, Dnajc18, Dnajc19, Dnajc2, Dnajc21, Dnajc24, Dnajc25, Dnajc27, Dnajc28, Dnajc3, Dnajc30, Dnajc5, Dnajc6, Dnajc7, Dnajc8, Dnajc9, Dnal1, Dnal4, Dnali1, Dnase1l1, Dnase1l3, Dnase2a,
Dnd1, Dner, Dnhd1, Dnlz, Dnm1, Dnm1l, Dnm2, Dnm3, Dnmt1, Dnmt3a, Dnmt3b, Dnmt3l, Dnpep, Dnph1, Dnttip1, Dnttip2, Dock1, Dock10, Dock2, Dock3, Dock4, Dock5, Dock6, Dock7, Dock8,
Dock9, Dohh, Dok1, Dok2, Dok3, Dok4, Dok5, Dolk, Dolpp1, Donson, Dop1a, Dop1b, Dot1l, Dpagt1, Dpcd, Dpep2, Dpf1, Dpf2, Dpf3, Dph1, Dph2, Dph3, Dph5, Dph6, Dph7,
Dpm1, Dpm2, Dpm3, Dpp3, Dpp6, Dpp7, Dpp8, Dpp9, Dpy19l1, Dpy19l2, Dpy19l3, Dpy19l4, Dpy30, Dpyd, Dpysl2, Dr1, Dram1, Dram2, Drap1, Draxin, Drc1, Drc10, Drc11, Drc2, Drc3,
Drc4, Drc5, Drc7, Drc8, Drd1, Drd2, Drg1, Drg2, Drosha, Dsc2, Dscc1, Dsg2, Dsn1, Dst, Dstn, Dstyk, Dtd1, Dtd2, Dtl, Dtnb, Dtnbp1, Dtwd1, Dtx1, Dtx2, Dtx3,
Dtx3l, Dtx4, Dtymk, Dus1l, Dus2, Dus4l, Dusp1, Dusp10, Dusp11, Dusp12, Dusp13, Dusp14, Dusp16, Dusp18, Dusp19, Dusp2, Dusp23, Dusp28, Dusp3, Dusp4, Dusp5, Dusp6, Dusp7, Dusp8, Dut,
Dux, Dvl1, Dvl2, Dvl3, Dxo, Dydc1, Dym, Dync1i1, Dync1i2, Dync1li1, Dync1li2, Dync2h1, Dync2i1, Dync2li1, Dynll1, Dynll2, Dynlrb1, Dynlrb2, Dynlt1, Dynlt2b, Dyrk1a, Dyrk1b, Dyrk2, Dyrk3, Dyrk4,
Dysf, Dzank1, Dzip1, Dzip1l, Dzip3, E030030I06Rik, E130116L18Rik, E130208F15Rik, E230025N22Rik, E2f1, E2f2, E2f3, E2f4, E2f5, E2f7, E2f8, E4f1, Eaf1, Eaf2, Eapp, Ears2, Ebag9, Ebf4, Ebi3, Ebna1bp2,
Ebp, Ebpl, Ecd, Ece1, Ece2, Ecel1, Ech1, Echdc1, Echdc2, Echs1, Eci1, Eci2, Eci3, Ecpas, Ecsit, Ect2, Ect2l, Edc3, Edc4, Edem1, Edem2, Edem3, Edf1, Edrf1, Eea1

Transcription factor: Sin3a (SIN3 transcription regulator family member A)
